Disease: combined oxidative phosphorylation deficiency 1
Species: Mus musculus
Database: Alliance of Genome Resources disease annotations
Description: A combined oxidative phosphorylation deficiency that has material basis in homozygous or compound heterozygous mutation in the GFM1 gene on chromosome 3q25.32.
Identifier: DOID:0111474
Synonyms: COXPD1; early fatal progressive hepatoencephalopathy; GFM1-RELATED CONDITION; hepatoencephalopathy due to combined oxidative phosphorylation defect type 1; hepatoencephalopathy due to COXPD1
Parent terms: is a autosomal recessive disease; is a combined oxidative phosphorylation deficiency; is a hepatic encephalopathy
Evidence codes: IEA electronic annotation; TAS traceable author statement

Associated genes (1):
- Gfm1 (G elongation factor, mitochondrial 1): implicated, TAS PMID:34919756 | implicated via orthology, IEA based on GFM1 (Hsa)
